Organism: Sus scrofa
Source: Gene Ontology annotations
Aspect: biological process
Evidence codes: IBA biological aspect of ancestor; IEA electronic annotation; ISS sequence or structural similarity

Genes annotated directly (1):
- MEF2A (myocyte enhancer factor 2A): involved in, ISS

Genes annotated directly: involved in, IBA (6):
- ACTN3 (actinin alpha 3)
- ACTN2 (actinin alpha 2)
- DMD (dystrophin)
- SCUBE1 (signal peptide, CUB domain and EGF like domain containing 1)
- SCUBE3 (signal peptide, CUB domain and EGF like domain containing 3)
- DAG1 (dystroglycan 1)

Genes annotated directly: involved in, IEA (4):
- CHRNB1 (cholinergic receptor nicotinic beta 1 subunit)
- FLNC (filamin C)
- KDM1A (lysine demethylase 1A)
- MEGF10 (multiple EGF like domains 10)

Further genes annotated to more specific terms (73):
SIX4, CNTNAP1, ALPK3, CFLAR, SHOX2, NEBL, EFEMP2, MYBPH, CAPN3, FRMD4B, ENG, LMOD2, MYOD1, KRT8, MYOM1, MYBPC3, HEY2, MYOZ3, PROX1, LMOD1, MYOZ1, ISL1, CSRP1, CSRP2, FER1L5,
MYBPC2, BIN1, CAV2, MYOM3, PDGFRA, DYSF, MYL9, LRRC10, HES1, TBX5, NRAP, CSRP3, TNNT1, NKX2-6, SELENON, TMOD4, CASQ2, ADM, TMOD2, KRT19, PGM5, PDGFRB, PPP3CB, EDNRA, MYPN,
TNNT2, NEURL2, RYR1, MYORG, BMP10, COL6A1, ASB2, NEB, PRICKLE1, ACTA1, NOTCH1, MAML1, CASQ1, ALPK2, MYOM2, KLHL41, TBX18, FLII, TMOD1, MYLK3, MYBPC1, SDC1, KLHL40

GO term: muscle cell development
The process whose specific outcome is the progression of a muscle cell over time, from its formation to the mature structure. Muscle cell development does not include the steps involved in committing an unspecified cell to the muscle cell fate.
Identifier: GO:0055001
Synonyms: muscle fiber development; muscle fibre development; myofiber development; myofibre development
Parent terms: is a cell development; part of muscle cell differentiation
Child terms with annotated genes: T-tubule organization (3); striated muscle cell development (65); vascular associated smooth muscle cell development (7)
